Erythroid precursor:Bone Marrow
Homo sapiens, Enrichr library CellMarker Augmented 2021

Set type: marker genes of a cell type
Resource: http://biocc.hrbmu.edu.cn/CellMarker/

Genes (98):
ADAM8 ADPGK APRT ARHGAP4 ARHGAP45 ARPC1B BTK C19orf38 CD19 CD37 CD48 CD52 CD79A CD79B CORO1A CR1 CSK DCPS DDX28 DDX39A DEF6 DOK1 DOK3 DUS2 E2F4
EDEM2 ELF4 FAM117A FCER2 FERMT3 GFI1 GMIP GPSM3 GRK6 HAUS4 ICAM3 IFI30 IGFLR1 IKBKE IL27RA IL9RP3 LAT2 LBR LIMD2 MAN2B1 MAP4K1 MAPKAPK3 MCM5 MIIP MTMR14
MYO1G NADK NCF1 NCF1B NCF1C NFKBID NFKBIE NRROS P2RY8 PCK2 PIK3AP1 PIM2 PNP PPCDC PRMT2IP PSMB10 PTPN6 RAB8A RAC2 RELT RFXANK RGS14 RGS19 RHOG RPIA
RPS6KA1 S1PR4 SH3BP1 SHKBP1 SHMT2 SIPA1 SLC43A1 SOWAHD STAP1 STK10 STXBP2 TACC3 TALDO1 TCIRG1 THOC6 TMC8 TNFRSF8 TREML2 TRIM21 UBA52 VASP VAV1 WAS
